Aggressive behavior
Homo sapiens, Enrichr library DisGeNET

Set type: genes associated with a disease
Resource: https://www.disgenet.org

Genes (111):
ADNP, ADSL, AFF2, ALDH5A1, AMT, ANK3, AP1S2, ARID1B, ATP13A2, ATP7B, BCOR, C9orf72, CAMTA1, CEP152, CHD2, CHMP2B, CPLX1, CUL4B, DEAF1, DGCR2, DGCR6, DGCR8, DHCR7, DNM1, ECM1,
EEF1A2, EHMT1, EIF2S3, ELP2, ENTPD1, ESS2, FIG4, FOXP1, FYN, GABRB3, GCSH, GLDC, GRIA3, GRN, HERC2, HNRNPH2, HSD17B10, IMPA1, INPP5E, KDM5C, KMT2A, KNL1, LEPR, MAN1B1, MANBA,
MAOA, MAPK10, MAPT, MBD5, MED12, MGAT2, MYT1L, NAA10, NAGLU, NAGS, NDP, NDST1, NONO, NSDHL, OCRL, PACS1, PAH, PAK3, PCDH19, PHEX, PLA2G6, PRNP, PRODH, PSEN1, RBBP8,
SASS6, SATB2, SCN1A, SETD2, SH2B1, SIN3A, SLC6A17, SLC6A8, SLITRK1, SMARCA2, SPAST, SPR, SQSTM1, SYN1, SYNGAP1, TBC1D24, TBP, TBX1, TCF4, TMEM106B, TMEM231, TMEM240, TREM2, TRIM26, TRIO,
TTC19, TTI2, TYROBP, UBE2A, UQCC2, UROC1, VCP, VPS13A, WAC, WDR62, ZMYND11
